GO term: L-isoleucine transmembrane transporter activity
Species: Candidozyma auris
Database: Gene Ontology annotations
Description: Enables the transfer of L-isoleucine from one side of a membrane to the other. L-isoleucine is (2R*,3R*)-2-amino-3-methylpentanoic acid.
Identifier: GO:0015188
Parent terms: is a neutral L-amino acid transmembrane transporter activity; is a L-amino acid transmembrane transporter activity; is a branched-chain amino acid transmembrane transporter activity
Aspect: molecular function
Evidence codes: IEA electronic annotation

Genes annotated directly (1):
- B9J08_002274: enables, IEA
